Abnormal peripheral myelination
Homo sapiens, Human Phenotype Ontology gene annotations

An abnormality of the myelination of motor and sensory peripheral nerves. These are axons for motor nerves and dendrites for sensory nerves in the strict anatomic sense.

Identifier: HP:0003130
Parent terms: is a Abnormal peripheral nervous system morphology; is a Abnormal myelination
Child terms with annotated genes: Decreased number of peripheral myelinated nerve fibers (50); Onion bulb formation (31); Peripheral dysmyelination (4); Peripheral hypomyelination (10); Peripheral demyelination (55); Delayed peripheral myelination (2); Peripheral hypermyelination (9)

Genes with this phenotype in their diseases (4):
- DHH (desert hedgehog signaling molecule): 46,XY gonadal dysgenesis-motor and sensory neuropathy syndrome (ORPHA:168563, very frequent)
- ERCC6 (ERCC excision repair 6, chromatin remodeling factor): Cockayne syndrome type 2 (OMIM:133540)
- ERCC8 (ERCC excision repair 8, CSA ubiquitin ligase complex subunit): Cockayne syndrome type 1 (OMIM:216400)
- MORC2 (MORC family CW-type zinc finger 2): Autosomal dominant Charcot-Marie-Tooth disease type 2Z (ORPHA:466768, frequent)

Further genes annotated to more specific terms (110):
- TYROBP (transmembrane immune signaling adaptor TYROBP)
- MT-ND5 (mitochondrially encoded NADH dehydrogenase 5)
- HK1 (hexokinase 1)
- NGF (nerve growth factor)
- ELP1 (elongator acetyltransferase complex subunit 1)
- SBF2 (SET binding factor 2)
- MT-ND6 (mitochondrially encoded NADH dehydrogenase 6)
- COQ7 (coenzyme Q7, hydroxylase)
- MOCS1 (molybdenum cofactor synthesis 1)
- TYMP (thymidine phosphorylase)
- KIF1C (kinesin family member 1C)
- VPS13A (vacuolar protein sorting 13 homolog A)
- DCAF8 (DDB1 and CUL4 associated factor 8)
- HSPB8 (heat shock protein family B (small) member 8)
- FLVCR1 (FLVCR choline and heme transporter 1)
- ASXL1 (ASXL transcriptional regulator 1)
- MT-ND1 (mitochondrially encoded NADH dehydrogenase 1)
- DST (dystonin)
- LRPPRC (leucine rich pentatricopeptide repeat containing)
- FLRT1 (fibronectin leucine rich transmembrane protein 1)
- MFN2 (mitofusin 2)
- SPG11 (SPG11 vesicle trafficking associated, spatacsin)
- SCN9A (sodium voltage-gated channel alpha subunit 9)
- MMACHC (metabolism of cobalamin associated C)
- MTMR2 (myotubularin related protein 2)
- SUMF1 (sulfatase modifying factor 1)
- PMP22 (peripheral myelin protein 22)
- APTX (aprataxin)
- KIF1B (kinesin family member 1B)
- SACS (sacsin molecular chaperone)
- SPTBN1 (spectrin beta, non-erythrocytic 1)
- GALC (galactosylceramidase)
- TDP1 (tyrosyl-DNA phosphodiesterase 1)
- TREM2 (triggering receptor expressed on myeloid cells 2)
- GJB1 (gap junction protein beta 1)
- PNPT1 (polyribonucleotide nucleotidyltransferase 1)
- MTTP (microsomal triglyceride transfer protein)
- GBF1 (golgi brefeldin A resistant guanine nucleotide exchange factor 1)
- POLG (DNA polymerase gamma, catalytic subunit)
- DNM2 (dynamin 2)
- LITAF (lipopolysaccharide induced TNF factor)
- WNK1 (WNK lysine deficient protein kinase 1)
- GCDH (glutaryl-CoA dehydrogenase)
- MT-TW (mitochondrially encoded tRNA tryptophan)
- VRK1 (VRK serine/threonine kinase 1)
- NDRG1 (N-myc downstream regulated 1)
- MPZ (myelin protein zero)
- AFG3L2 (AFG3 like matrix AAA peptidase subunit 2)
- MT-ND4 (mitochondrially encoded NADH dehydrogenase 4)
- RRM2B (ribonucleotide reductase regulatory TP53 inducible subunit M2B)
- MT-ND3 (mitochondrially encoded NADH dehydrogenase 3)
- SLC12A6 (solute carrier family 12 member 6)
- UBTF (upstream binding transcription factor)
- SH3TC2 (SH3 domain and tetratricopeptide repeats 2)
- LMNA (lamin A/C)
- PRPS1 (phosphoribosyl pyrophosphate synthetase 1)
- GNB4 (G protein subunit beta 4)
- KLC2 (kinesin light chain 2)
- SBF1 (SET binding factor 1)
- LIG3 (DNA ligase 3)
- PLEKHG5 (pleckstrin homology and RhoGEF domain containing G5)
- DNM1L (dynamin 1L)
- PLP1 (proteolipid protein 1)
- MTRFR (mitochondrial translation release factor in rescue)
- PRX (periaxin)
- SOX10 (SRY-box transcription factor 10)
- GDAP1 (ganglioside induced differentiation associated protein 1)
- HYCC1 (hyccin PI4KA lipid kinase complex subunit 1)
- MT-TV (mitochondrially encoded tRNA valine)
- SURF1 (SURF1 cytochrome c oxidase assembly factor)
- HACE1 (HECT domain and ankyrin repeat containing E3 ubiquitin protein ligase 1)
- DHX16 (DEAH-box helicase 16)
- MT-TL1 (mitochondrially encoded tRNA leucine 1 (UUA/G))
- SPTLC1 (serine palmitoyltransferase long chain base subunit 1)
- TRIM2 (tripartite motif containing 2)
- KIF1A (kinesin family member 1A)
- NEFL (neurofilament light chain)
- JPH1 (junctophilin 1)
- FGD4 (FYVE, RhoGEF and PH domain containing 4)
- MOCS2 (molybdenum cofactor synthesis 2)
- COX6A1 (cytochrome c oxidase subunit 6A1)
- MT-TK (mitochondrially encoded tRNA lysine)
- MT-ND2 (mitochondrially encoded NADH dehydrogenase 2)
- ADCY6 (adenylate cyclase 6)
- RAI1 (retinoic acid induced 1)
- PEX16 (peroxisomal biogenesis factor 16)
- ARHGEF10 (Rho guanine nucleotide exchange factor 10)
- ZNHIT3 (zinc finger HIT-type containing 3)
- INF2 (inverted formin 2)
- ARSA (arylsulfatase A)
- NTRK1 (neurotrophic receptor tyrosine kinase 1)
- PSAP (prosaposin)
- RAB7A (RAB7A, member RAS oncogene family)
- MT-ATP6 (mitochondrially encoded ATP synthase 6)
- FA2H (fatty acid 2-hydroxylase)
- FIG4 (FIG4 phosphoinositide 5-phosphatase)
- CTDP1 (CTD phosphatase 1)
- MPV17 (mitochondrial inner membrane protein MPV17)
- EGR2 (early growth response 2)
- DNMT1 (DNA methyltransferase 1)
- ABCA1 (ATP binding cassette subfamily A member 1)
- MME (membrane metalloendopeptidase)
- NFU1 (NFU1 iron-sulfur cluster scaffold)
- GAN (gigaxonin)
- RETREG1 (reticulophagy regulator 1)
- MAT1A (methionine adenosyltransferase 1A)
- TFG (trafficking from ER to golgi regulator)
- KCNJ10 (potassium inwardly rectifying channel subfamily J member 10)
- TWNK (twinkle mtDNA helicase)
- PMP2 (peripheral myelin protein 2)
